positive regulation of endothelial cell migration
Mus musculus, Gene Ontology annotations

Any process that increases the rate, frequency, or extent of the orderly movement of an endothelial cell into the extracellular matrix to form an endothelium.

Identifier: GO:0010595
Parent terms: is a regulation of endothelial cell migration; is a positive regulation of cell migration
Regulates: positively regulates endothelial cell migration
Child terms with annotated genes: positive regulation of blood vessel endothelial cell migration (62); positive regulation of endothelial cell chemotaxis (17)
Aspect: biological process
Evidence codes: IBA biological aspect of ancestor; IDA direct assay; IEA electronic annotation; IGI genetic interaction; IMP mutant phenotype; ISO sequence orthology; ISS sequence or structural similarity; TAS traceable author statement

Genes annotated directly (22):
- Pik3cb (phosphatidylinositol-4,5-bisphosphate 3-kinase catalytic subunit beta): involved in, IGI with Pik3cd (occurs in lung) PMID:18558630; IEA; ISO
- Pik3cg (phosphatidylinositol-4,5-bisphosphate 3-kinase catalytic subunit gamma): involved in, IMP (occurs in lung) PMID:18558630; IEA; ISO
- Foxc2 (forkhead box C2): involved in, IDA PMID:18579532
- Wnt7a (WNT family member 7A): acts upstream of or within, IDA PMID:19129494
- Kdr (kinase insert domain protein receptor): involved in, TAS PMID:20406889; IEA; ISO
- Tek (TEK receptor tyrosine kinase): involved in, TAS PMID:20299672; TAS PMID:20406889; ISS; IBA; 1 more
- Fut2b (fucosyltransferase 2B): involved in, ISS
- Bcas3 (BCAS3 microtubule associated cell migration factor): involved in, IDA PMID:22300583
- Ptk2b (PTK2 protein tyrosine kinase 2 beta): involved in, IMP PMID:17698736; IEA; ISO
- Sash1 (SAM and SH3 domain containing 1): acts upstream of or within, ISO PMID:23776175
- Fgf2 (fibroblast growth factor 2): acts upstream of or within, IDA (positively regulates endothelial cell migration) PMID:16291864 | involved in, IEA; ISO
- Ccbe1 (collagen and calcium binding EGF domains 1): acts upstream of or within, IMP (positively regulates endothelial cell migration) PMID:21778431
- Bmp4 (bone morphogenetic protein 4): involved in, TAS PMID:20406889
- Abl1 (Abl proto-oncogene 1, non-receptor tyrosine kinase): involved in, IBA; IEA; ISO
- Nrp1 (neuropilin 1): involved in, IMP (part of neuropilin signaling pathway; occurs in retina; part of integrin-mediated signaling pathway; positively regulates angiogenesis) PMID:24863063; IBA; IEA; ISO
- Grn (granulin): involved in, IDA PMID:12524533
- Emc10 (ER membrane protein complex subunit 10): involved in, IDA PMID:28931551
- Lcn2 (lipocalin 2): involved in, ISO; IEA
- Bsg (basigin): involved in, ISO; ISS
- Adgra2 (adhesion G protein-coupled receptor A2): acts upstream of or within, IDA PMID:21421844
- Angpt1 (angiopoietin 1): involved in, TAS PMID:20299672; IEA; ISO
- Prox1 (prospero homeobox 1): acts upstream of, ISO

Genes annotated directly: involved in, ISS; IEA; ISO (12):
Atoh8, Fgf1, Fut1, Gata3, Gfus, Itgb1bp1, Pdcd6, Prkd1, Prkd2, Tmem201, Vegfa, Zc3h12a

Genes annotated directly: involved in, ISS; ISO (5):
Ets1 Foxp1 Gpld1 Prkca Zfp580

Genes annotated directly: involved in, ISO (9):
- Agt (angiotensinogen)
- Dicer1 (dicer 1, ribonuclease type III)
- Adora2b (adenosine A2b receptor)
- Thbs1 (thrombospondin 1)
- Pik3cd (phosphatidylinositol-4,5-bisphosphate 3-kinase catalytic subunit delta)
- Rin2 (Ras and Rab interactor 2)
- Bcar1 (breast cancer anti-estrogen resistance 1)
- Smoc2 (SPARC related modular calcium binding 2)
- Hif1a (hypoxia inducible factor 1, alpha subunit)

Genes annotated directly: involved in, IEA; ISO (14):
Calr, Angpt4, Itgb3, Rras, Sparc, Wnt5a, Rhob, Rac1, Plpp3, Akt1, Egf, Gpi1, Flt4, Anxa3

Further genes annotated to more specific terms (53):
- Hdac7 (histone deacetylase 7)
- Map2k3 (mitogen-activated protein kinase kinase 3)
- Fgfr1 (fibroblast growth factor receptor 1)
- Stat5a (signal transducer and activator of transcription 5A)
- Shh (sonic hedgehog signaling molecule)
- Sp1 (trans-acting transcription factor 1)
- Grem1 (gremlin 1, DAN family BMP antagonist)
- Srpx2 (sushi-repeat-containing protein, X-linked 2)
- Fgfbp1 (fibroblast growth factor binding protein 1)
- Pik3c2a (phosphatidylinositol-4-phosphate 3-kinase catalytic subunit type 2 alpha)
- Jcad (junctional cadherin 5 associated)
- Atp5f1b (ATP synthase F1 subunit beta)
- Sema5a (sema domain, seven thrombospondin repeats (type 1 and type 1-like), transmembrane domain (TM) and short cytoplasmic domain, (semaphorin) 5A)
- Igf1 (insulin-like growth factor 1)
- Hmgb1 (high mobility group box 1)
- Nus1 (NUS1 dehydrodolichyl diphosphate synthase subunit)
- Atp5f1a (ATP synthase F1 subunit alpha)
- Fgf18 (fibroblast growth factor 18)
- Prl2c2 (prolactin family 2, subfamily c, member 2)
- Pdgfb (platelet derived growth factor subunit B)
- Met (met proto-oncogene, receptor tyrosine kinase)
- Tmsb4x (thymosin, beta 4, X chromosome)
- Tgfb1 (transforming growth factor, beta 1)
- Lgmn (legumain)
- Amot (angiomotin)
- Gata2 (GATA binding protein 2)
- Cib1 (calcium and integrin binding 1)
- Hdac9 (histone deacetylase 9)
- Cd40 (CD40 antigen)
- P2rx4 (purinergic receptor P2X, ligand-gated ion channel 4)
- Pdpk1 (3-phosphoinositide dependent protein kinase 1)
- Akt2 (Akt serine/threonine kinase 2)
- Hspb1 (heat shock protein family B (small) member 1)
- Ptgs2 (prostaglandin-endoperoxide synthase 2)
- Akt3 (Akt serine/threonine kinase 3)
- Amotl1 (angiomotin-like 1)
- Nos3 (nitric oxide synthase 3, endothelial cell)
- Snai2 (snail family zinc finger 2)
- Anxa1 (annexin A1)
- Fgf16 (fibroblast growth factor 16)
- Nfe2l2 (nuclear factor, erythroid derived 2, like 2)
- Adam17 (a disintegrin and metallopeptidase domain 17)
- Alox12 (arachidonate 12-lipoxygenase)
- Plk2 (polo like kinase 2)
- Rhoj (ras homolog family member J)
- Sirt1 (sirtuin 1)
- Gab1 (growth factor receptor bound protein 2-associated protein 1)
- Plg (plasminogen)
- Tgfbr3 (transforming growth factor, beta receptor III)
- Plcg1 (phospholipase C, gamma 1)
- Igf2 (insulin-like growth factor 2)
- Hmox1 (heme oxygenase 1)
- Vegfc (vascular endothelial growth factor C)
